hereditary neuropathy with liability to pressure palsies
Homo sapiens, DISEASES (Jensen lab), knowledge channel; confidence from 1 to 5

A neuropathy characterized by autosomal dominant inheritance of peroneal muscle weakness, peripheral neuropathy, hyporeflexia, tomacula, segmental demyelination/remyelination, decreased motor nerve conduction that has material basis in deletion or point mutation of the PMP22 gene on chromosome 17p12.

Identifier: DOID:0060843
Synonyms: compression neuropathy; current pressure-sensitive neuropathy; familial pressure sensitive neuropathy; familial recurrent polyneuropathy; hereditary liability to pressure palsies; hereditary neuropathy with liability to pressure palsy
Parent terms: is a autosomal dominant disease; is a arthrogryposis multiplex congenita; is a motor peripheral neuropathy

Genes annotated directly (1):
- PMP22 (peripheral myelin protein 22): confidence 5, MedlinePlus
